Organism: Mus musculus
Source: Enrichr
Each entry lists genes associated with a phenotype.

## Abnormal Pulmonary Valve Morphology MP:0002748
Genes: Brd2, Hectd1, Hspg2, Adam17, Foxc1, Gja1, Actn2, Zfpm2

## Abnormal Pulmonary Vein Morphology MP:0002726
Genes: Ntrk3, Tgfb3, Sema3d, Plxnd1, Foxf1, Ntf3, Hmox2

## Abnormal Pulmonary Ventilation MP:0002338
Genes: Chrnb2, Ednra, Fut8, Ndufs4, Pask, Phox2b

## Abnormal Pupillary Reflex MP:0002638
Genes: Maf, Ntrk2, Foxe3, Opn4, Eva1c, Pank2, Rab18, Lhfpl2

## Abnormal Pyramidal Neuron Dendrite Morphology MP:0020337
Genes: Kdm5c, Dnajc30, Kif20b, Csmd3, Inka2, Smc3

## Abnormal Renal Filtration Rate MP:0005556
Genes: Slc14a1, Slc23a1, Crim1, Slc5a2, Agt, Kcnk5

## Abnormal Renal Sodium Ion Transport MP:0011442
Genes: Slc12a3, CYP4A11, Clcnka, Nr3c2, Cldn2, Sgk1

## Abnormal Renal Transport MP:0011417
Genes: Slc14a2, Clcn5, Slc6a19, Slc6a18, Cltrn, Clcnka, Atp6v1b1, CYP2J2

## Abnormal Renal Water Reabsorption MP:0010108
Genes: Slc9a3, Akr1b1, Slc12a1, Nos1, Cldn2, Adcy6

## Abnormal Renal/Urinary System Physiology MP:0005502
Genes: Arhgdia, Wnk4, Agtr2, Man2a1, Mep1a, Agt

## Abnormal Respiratory Epithelium Morphology MP:0010942
Genes: Errfi1, Nkx2-9, Cby1, Stat6, Gmnc, Hck, TP63

## Abnormal Response To CNS Ischemic Injury MP:0003075
Genes: Rtn4r, Prkcd, Cdkn1a, F12, Apoe, Plat, Kcnk2, Ptgs2

## Abnormal Response To Novel Odor MP:0003462
Genes: Gnal, Cntnap2, Celf6, Drd2, Scn1a, Slc18a2, Slc6a3, Atp6v1b1

## Abnormal Resting Posture MP:0009393
Genes: Hgs, Cntnap1, Grid2, Lmx1a, Enpp1, Dscam, Dync1h1, Zfp521

## Abnormal Retina Inner Limiting Membrane Morphology MP:0010235
Genes: Col4a1, Fkrp, Impdh1, Pxdn, Adam15, Lama1, Lamb2, Pomgnt1

## Abnormal Rhombomere Morphology MP:0000933
Genes: Egr2, Lmx1a, Ift172, Hoxa2, Fbln1, Hoxa1, Mafb, Gli3

## Abnormal Right Lung Morphology MP:0009570
Genes: Nog, Col4a2, Sh3pxd2a, Lama5, Rpgrip1l, Gli2, MORC2, Fgfr2

## Abnormal Right Subclavian Artery Morphology MP:0010487
Genes: Dnah5, Tbx1, Rere, Lama5, Foxh1, Cfc1

## Abnormal Roof Plate Morphology MP:0000923
Genes: Foxc1, Lmx1a, Tmem67, Luzp1, Pole4, Zic2, Msx1, Arhgap35

## Abnormal Salivary Gland Duct Morphology MP:0009517
Genes: Ocln, Socs2, Il2ra, Marveld2, Nkx3-1, Atl1, Il2

## Abnormal Sclera Morphology MP:0002698
Genes: Serpinc1, Cyp4v3, Naglu, Adora2a, Fmod, Otx2, Prss56, Stra6

## Abnormal Second Pharyngeal Arch Artery Morphology MP:0010356
Genes: Nrp1, Ripply3, Pax9, Rdh10, Ccm2, Gata3

## Abnormal Second Pharyngeal Arch Morphology MP:0006338
Genes: Efnb2, Ranbp1, Fgfr1, Kdr, Ccm2, Pbx1

## Abnormal Secondary Sex Determination MP:0002212
Genes: Ar, Nr5a1, Wt1, Cbx2, Sry, Amh, Fkbp4, Wnt4

## Abnormal Semicircular Canal Ampulla Morphology MP:0008488
Genes: Zeb1, Tbx1, Jag1, Eya1, Lmo4, Tbx10, Pax2

## Abnormal Seminal Vesicle Development MP:0013317
Genes: Hoxa10, Kiss1, Cdkn1c, Lactb2, Bhlha15, Fgfr2

## Abnormal Serotonergic Neuron Morphology MP:0003877
Genes: Tph2, Slitrk2, Bdnf, En1, Fev, Nkx2-2, Slc6a4

## Abnormal Short-Term Spatial Reference Memory MP:0008431
Genes: Brinp1, Nfix, Reln, Camk2a, Lrrc7, Cyp19a1, Ldlr

## Abnormal Sinus Venosus Morphology MP:0003228
Genes: Shox2, Mef2c, F2r, Ntf3, Capns1, Nkx2-5, Dll4

## Abnormal Skeletal Muscle Fiber Mitochondrial Morphology MP:0014344
Genes: Des, Ryr1, Stim1, Dst, Cacna1s, Ano5, Ppargc1b

## Abnormal Skeletal Muscle Satellite Cell Proliferation MP:0009410
Genes: Cd163, Il6, Foxj3, Dmd, Myf5, Pomgnt1

## Abnormal Skin Vasculature Morphology MP:0014273
Genes: Fxr1, Cxcl12, Cxcr4, Lif, Lpar4, Psen1, Gpr4, Dll1

## Abnormal Small Intestinal Crypt Cell Proliferation MP:0010157
Genes: Mex3a, Tigar, Ctnnb1, Stx2, Slc6a4, Ap1m2

## Abnormal Small Intestinal Microvillus Morphology MP:0008109
Genes: Crb3, Ehbp1l1, Igf2bp1, Myo5b, Wasf1, Ezr, Sav1, Ap1m2

## Abnormal Somatic Sensory System Morphology MP:0000959
Genes: Ntrk2, Egr3, Sall3, Bdnf, Etv1, Etv4

## Abnormal Somite Border Morphology MP:0012728
Genes: Hes7, Mesp2, Fbxw7, Cfl1, Dll1, Dll3

## Abnormal Somite Size MP:0005222
Genes: Vangl2, Hes7, Lfng, Notch1, Rere, Pofut1, Ror2, Dll3

## Abnormal Sperm End Piece Morphology MP:0009837
Genes: Dnah2, Poc1b, Ttc21a, Spata6, Eno4, Lztfl1, Ttc29

## Abnormal Sphingolipid Level MP:0012230
Genes: Acer3, Acer2, Sgms1, Ndufa1, Mmut, Npc1, Aspa

## Abnormal Spinal Cord Central Canal Morphology MP:0009688
Genes: Rab23, Vit, Cited2, Rala, Napa, TP53BP2, Ntn1, Psph


Collection: MGI Mammalian Phenotype Level 4 2024
